Curated Gene Ontology annotations of one organism
Evidence codes: EXP inferred from experiment; IDA direct assay

defense response to Gram-negative bacterium (biological process, GO:0050829)
- paenA (Lantibiotic paenibacillin): NOT involved in, IDA PMID:17071789

defense response to Gram-positive bacterium (biological process, GO:0050830)
- paenA: involved in, IDA PMID:17071789

extracellular region (cellular component, GO:0005576)
- paenA: located in, IDA PMID:17071789; located in, EXP PMID:18625234
- P86395 (Bacteriocin SRCAM 37): located in, EXP PMID:15690798
- P86393 (Bacteriocin SRCAM 602): located in, EXP PMID:15690798

Organism: Paenibacillus polymyxa
